Organism: Homo sapiens
Source: GenCC gene-disease validity submissions

Genes (1):
- POR (cytochrome p450 oxidoreductase): strong (autosomal recessive, Labcorp Genetics (formerly Invitae)) PMID:12917333 PMID:14758361; supportive (autosomal recessive, Orphanet); strong (autosomal recessive, PanelApp Australia) PMID:27068427

Disease: congenital adrenal hyperplasia due to cytochrome P450 oxidoreductase deficiency
Identifier: MONDO:0013310
